PMC10931026__F1
Homo sapiens, Harmonizome dataset PFOCR Pathway Figure Associations 2024

The polyamine synthesis pathway (Pathway Figure Optical Character Recognition, )

Study: PMC10931026
Link: https://pfocr.wikipathways.org/figures/PMC10931026__F1.html
Set type: pathway
Association: protein-pathway associations extracted from figures in published literature
Measurement: association by literature curation

Genes (7):
- SRM (spermidine synthase)
- SMS (spermine synthase)
- PAOX (polyamine oxidase)
- SMOX (spermine oxidase)
- ODC1 (ornithine decarboxylase 1)
- SAT1 (spermidine/spermine N1-acetyltransferase 1)
- AMD1 (adenosylmethionine decarboxylase 1)
